# 15-Hydroxynorandrostene-3,17-dione glucuronide

Organism: Homo sapiens
Source: Harmonizome dataset HMDB Metabolites of Enzymes
Set type: metabolite
Association: protein-metabolite associations by manual literature curation
Measurement: association by literature curation

Genes (19):
GUSB UGT1A1 UGT1A10 UGT1A3 UGT1A4 UGT1A5 UGT1A6 UGT1A7 UGT1A8 UGT1A9 UGT2A1 UGT2A3 UGT2B10 UGT2B11 UGT2B15 UGT2B17 UGT2B28 UGT2B4 UGT2B7

Link: http://www.hmdb.ca/metabolites/HMDB10353
